RBMS3 (Homo sapiens): relations recorded in MSigDB transcription factor motif sets

RBMS3 has its expression controlled by GATA1; GATA2; HAND1; HNF4A; HOXA4; LEF1; MEF2A; NR3C1; PAX2; PAX4; REPIN1; SPI1; SPZ1; STAT5A; STAT6; TCF12; TEAD1; TFAP4.